Organism: Homo sapiens
Source: Enrichr library lncHUB lncRNA Co-Expression
Set type: genes whose expression correlates most with the named gene across public RNA-seq samples
Resource: https://amp.pharm.mssm.edu/lnchub/

Genes (100):
- AAK1 (AP2 associated kinase 1)
- ADAM20 (ADAM metallopeptidase domain 20)
- ADAM32 (ADAM metallopeptidase domain 32)
- AGO3 (argonaute RISC catalytic component 3)
- ANKAR (ankyrin and armadillo repeat containing)
- ANKRD36 (ankyrin repeat domain 36)
- ANKRD36B (ankyrin repeat domain 36B)
- ANKRD61 (ankyrin repeat domain 61)
- ARL13A (ARF like GTPase 13A)
- ATRX (ATRX chromatin remodeler)
- BCLAF3 (BCLAF1 and THRAP3 family member 3)
- BOLL (boule RNA binding protein)
- BRWD1 (bromodomain and WD repeat domain containing 1)
- BRWD3 (bromodomain and WD repeat domain containing 3)
- C11orf65 (chromosome 11 open reading frame 65)
- CCDC7 (coiled-coil domain containing 7)
- CD200R1L (CD200 receptor 1 like)
- DGKH (diacylglycerol kinase eta)
- DIAPH2 (diaphanous related formin 2)
- DIP2C-AS1 (DIP2C antisense RNA 1)
- DNAH14 (dynein axonemal heavy chain 14)
- FSIP2 (fibrous sheath interacting protein 2)
- GCNT7 (glucosaminyl (N-acetyl) transferase family member 7)
- GDAP2 (ganglioside induced differentiation associated protein 2)
- GLIPR1L1 (GLIPR1 like 1)
- GPCPD1 (glycerophosphocholine phosphodiesterase 1)
- GPR52 (G protein-coupled receptor 52)
- GPR82 (G protein-coupled receptor 82)
- HAPSTR1 (HUWE1 associated protein modifying stress responses)
- INO80D (INO80 complex subunit D)
- KCNRG (potassium channel regulator)
- KDM7A (lysine demethylase 7A)
- KMT2C (lysine methyltransferase 2C)
- LCOR (ligand dependent nuclear receptor corepressor)
- MAP3K2 (mitogen-activated protein kinase kinase kinase 2)
- MBD5 (methyl-CpG binding domain protein 5)
- MTRNR2L4 (MT-RNR2 like 4 (pseudogene))
- MYSM1 (Myb like, SWIRM and MPN domains 1)
- N4BP2L2 (NEDD4 binding protein 2 like 2)
- NEBL (nebulette)
- NFAT5 (nuclear factor of activated T cells 5)
- NOTCH2NLA (notch 2 N-terminal like A)
- NUFIP2 (nuclear FMR1 interacting protein 2)
- OCLM
- OR10A2 (olfactory receptor family 10 subfamily A member 2)
- OR10A5 (olfactory receptor family 10 subfamily A member 5)
- OR2AG1 (olfactory receptor family 2 subfamily AG member 1)
- OR8D2 (olfactory receptor family 8 subfamily D member 2)
- PBOV1 (prostate and breast cancer overexpressed 1)
- PHC3 (polyhomeotic homolog 3)
- PLEKHA3 (pleckstrin homology domain containing A3)
- POU5F2 (POU domain class 5, transcription factor 2)
- PROX2 (prospero homeobox 2)
- PRSS48 (serine protease 48)
- PUS7L (pseudouridine synthase 7 like)
- RBM41 (RNA binding motif protein 41)
- RC3H1 (ring finger and CCCH-type domains 1)
- RLIM (ring finger protein, LIM domain interacting)
- SFT2D2 (SFT2 domain containing 2)
- SHPRH (SNF2 histone linker PHD RING helicase)
- SLC9C1 (solute carrier family 9 member C1)
- SLX4IP (SLX4 interacting protein)
- SMG1 (SMG1 nonsense mediated mRNA decay associated PI3K related kinase)
- SPATA12 (spermatogenesis associated 12)
- SPATA31G1 (SPATA31 subfamily G member 1)
- SPDYE1 (speedy/RINGO cell cycle regulator family member E1)
- SPDYE16 (speedy/RINGO cell cycle regulator family member E16)
- SPDYE5 (speedy/RINGO cell cycle regulator family member E5)
- SPIN2A (spindlin family member 2A)
- TAS2R13 (taste 2 receptor member 13)
- TAS2R19 (taste 2 receptor member 19)
- TAS2R3 (taste 2 receptor member 3)
- TAS2R30 (taste 2 receptor member 30)
- TAS2R4 (taste 2 receptor member 4)
- TAS2R50 (taste 2 receptor member 50)
- TXNDC8 (thioredoxin domain containing 8)
- TYW5 (tRNA-yW synthesizing protein 5)
- UBN2 (ubinuclein 2)
- USF3 (upstream transcription factor family member 3)
- USP45 (ubiquitin specific peptidase 45)
- VMA21 (vacuolar ATPase assembly factor VMA21)
- XIAP (X-linked inhibitor of apoptosis)
- ZBTB37 (zinc finger and BTB domain containing 37)
- ZNF283 (zinc finger protein 283)
- ZNF417 (zinc finger protein 417)
- ZNF451 (zinc finger protein 451)
- ZNF460 (zinc finger protein 460)
- ZNF493 (zinc finger protein 493)
- ZNF518A (zinc finger protein 518A)
- ZNF587B (zinc finger protein 587B)
- ZNF674 (zinc finger protein 674)
- ZNF678 (zinc finger protein 678)
- ZNF717 (zinc finger protein 717)
- ZNF782 (zinc finger protein 782)
- ZNF81 (zinc finger protein 81)
- ZNF814 (zinc finger protein 814)
- ZNF841 (zinc finger protein 841)
- ZNF852 (zinc finger protein 852)
- ZNF891 (zinc finger protein 891)
- ZNF91 (zinc finger protein 91)

Set: ZNF630-AS1
